Organism: Danio rerio
Source: FishEnrichr library Anatomy GeneRIF Predicted zscore
Set type: genes predicted for the term from their co-expression with genes already linked to it

Genes (56):
ahi1, akap12b, alcamb, apela, bmp2b, bmp4, brd2a, ccnd1, cdx4, chrd, ctcf, cxcr4a, cyp26a1, ddx27, ddx39ab, dld, dvl2, etv4, etv5b, eve1, fbl, fgf3, foxa3, foxi1, foxj1a,
fzd7b, gbx1, gsc, has2, hdac1, her1, her7, hes3, ift57, mych, noto, pnrc2, pou5f3, rac1a, rbmx, sae1, sall4, slc2a10, smarca4a, smo, snai1a, snw1, sox11b, sox32, stm,
tbxta, tdgf1, vangl2, vox, vrtn, wnt8-2

Gene list: medial floor plate
